nuclear ubiquitin ligase complex
Homo sapiens, Harmonizome dataset GO Cellular Component Annotations

A ubiquitin ligase complex found in the nucleus. (Gene Ontology, GO_0000152)

Link: http://amigo.geneontology.org/amigo/term/GO:0000152
Set type: cellular component
Association: gene-cellular component associations from curated gene annotations
Measurement: association by literature curation

Genes (36):
RING1, ANAPC1, BRCC3, ANAPC7, PCGF2, BRCA1, CUL7, PCGF6, UBE2S, CDC27, CBX2, ANAPC13, PHC2, CBX8, CDC23, UBE2C, PHC3, ANAPC15, CBX4, BABAM2, CBX7, CDC26, CDC20, PHC1, ANAPC2,
RNF2, MAD2L2, CDC16, ANAPC10, ANAPC16, FZR1, ANAPC4, BUB1B, BARD1, ANAPC11, ANAPC5
